# multiple cutaneous and mucosal venous malformations

Organism: Homo sapiens
Source: Rat Genome Database disease ontology annotations
Evidence codes: EXP inferred from experiment; IAGP association of genotype and phenotype

A vein disease that is characterized by multiple bluish cutaneous or mucosal venous lesions that has material basis in heterozygous mutation in the TEK gene on chromosome 9p21.

Genes annotated directly (2):
- GJA4 (gap junction protein alpha 4): IAGP from ClinVar PMID:33912852
- TEK (TEK receptor tyrosine kinase): EXP from CTD PMID:19079259; IAGP from ClinVar; IAGP from OMIM; 5 more

Identifier: DOID:0050792
Synonyms: cutaneomucosal venous malformation; mucocutaneous venous malformations; VMCM; VMCM1
Parent terms: is a autosomal dominant disease; is a arteriovenous malformation; is a skin disease; is a vein disease
